GO term: N-acylphosphatidylethanolamine metabolic process
Species: Danio rerio
Database: Gene Ontology annotations
Description: The chemical reactions and pathways involving N-acylphosphatidylethanolamines. An N-acylphosphatidylethanolamine is a phosphatidylethanolamine substituted at nitrogen by an acyl group.
Identifier: GO:0070292
Synonyms: N-acylphosphatidylethanolamine metabolism; NAPE metabolic process; NAPE metabolism
Parent terms: is a phosphatidylethanolamine metabolic process
Aspect: biological process
Evidence codes: IBA biological aspect of ancestor; IMP mutant phenotype

Genes annotated directly (4):
- plaat1 (phospholipase A and acyltransferase 1): involved in, IBA
- plaat1l.1 (phospholipase A and acyltransferase 1l.1): acts upstream of or within, IMP PMID:38977258 | involved in, IBA
- plaat1l.2 (phospholipase A and acyltransferase 1l.2): acts upstream of or within, IMP PMID:38977258 | involved in, IBA
- rarres3 (retinoic acid receptor responder 3): involved in, IBA
